Organism: Caenorhabditis elegans
Source: Alliance of Genome Resources disease annotations
Evidence codes: IEA electronic annotation

Associated genes (1):
- mlp-1 (Cysteine-rich protein 1): implicated via orthology, IEA based on CSRP3 (Hsa), Csrp3 (Mmu)

Disease: dilated cardiomyopathy 1M
A dilated cardiomyopathy that has material basis in mutation in the CSRP3 gene on chromosome 11p15.
Identifier: DOID:0110449
Synonyms: CMD1M
Parent terms: is a monogenic disease; is a dilated cardiomyopathy
